Factor: irx-1 (Putative iroquois-class homeodomain protein irx-1)
Species: Caenorhabditis elegans
Database: GTRD 18.06
Method: at least one ChIP-seq meta-cluster of the factor in the promoter, -1000 to +100 bp from the transcription start site

Bound genes (525):
pdi-6, hyls-1, F48A11.4, exos-9, Y24D9A.10, cct-8, ceh-38, Y38E10A.24, F31F7.6, pfd-6, W02H5.17, crh-1, F01D4.5, C08D8.6, mog-4, sar-1, F54C9.12, K06A4.t1, dpm-3, F56G4.6, cox-6B, 21ur-11143, sec-15, C50B6.3, rsl-24D1,
K07D4.2, malt-1, rpb-11, rps-3A, kel-3, ubq-2, lin-54, mev-1, pfd-4, T13C5.6, egl-30, efl-1, prp-19, C24H12.4, atad-3, pfd-1, 21ur-11261, swsn-3, tag-65, cav-2, thoc-7, ppm-1.G, ppk-3, cdk-5, rpl-7A,
cwf-19L1, B0035.3, hda-11, F44E2.8, htz-1, hsp-60, tba-2, F08G2.5, dot-1.1, nspc-17, tatn-1, intk-1, cpt-2, ubc-3, cdc-6, F58G1.11, col-71, C14A11.9, B0393.12, eas-1, aco-2, cept-2, emb-1, Y94H6A.3, 21ur-11631,
cct-1, smu-1, hsp-110, Y119D3B.12, rps-24, Y71H2AM.20, rict-1, hpr-9, ppm-1.A, mrpl-55, mdt-19, F54D5.18, hpr-17, rps-14, misc-1, F54E7.11, F09E5.3, perm-3, srh-16, Y106G6H.16, snr-4, ufd-3, W04C9.4, W02H5.11, cyn-10,
ubql-1, ccz-1, nhl-2, pdi-3, F35A5.8, C53B4.3, F39B2.14, ska-1, rps-12, ndk-1, taf-12, atp-5, wshc-4, wbp-4, W05B2.8, nol-58, C49A9.10, F32D8.13, gfm-1, cap-2, F44E5.4, F46G11.t2, tag-340, F31F7.5, R12C12.13,
K08F11.7, 21ur-9930, 21ur-8200, ZC506.1, tif-1A, C28G1.t1, rpl-12, F32D8.14, Y37E11AM.2, mig-5, K07C5.11, rpr-1, mtcu-2, serp-1.1, apb-1, tmem-39, pafo-1, ubxn-2, lig-4, cpf-2, C08F8.9, W06B11.7, cyn-1, ints-4, prp-40,
rpa-2, mrpl-45, rbd-1, gly-9, ssup-72, 21ur-5629, cbp-1, pfd-5, 21ur-3824, hcp-6, ima-2, C06A1.9, wip-1, B0024.11, phka-1, rps-19, set-21, pbrm-1, pifk-1A, K08E7.11, let-630, epg-9, lin-53, F25D1.11, eif-3.B,
C30C11.14, cyc-2.1, hsp-3, ndab-2, C52E4.14, mib-1, eel-1, C27F2.9, ari-1.4, gmps-1, coa-3, K11H12.8, T26G10.1, mir-353, C33G3.t2, elpc-2, C24G6.10, imb-3, F59C6.15, F13H8.2, sti-1, 21ur-10291, rfc-4, mrpl-28, hsp-90,
F35D11.4, tomm-20, hex-3, rps-26, drr-2, acl-1, wapl-1, Y24D9A.9, C06A5.3, rpl-24, micu-3, ldp-1, set-4, taf-7.2, pcn-1, egg-5, fbxb-58, C28G1.9, ifet-1, K08E7.12, C47E8.4, rbc-2, Y38A10A.10, dhs-1, C16D9.11,
copz-1, rpl-37A, gly-5, 21ur-9650, tag-124, algn-14, ced-9, slrp-1, F54D5.9, swsn-6, ruvb-2, Y49F6B.8, K01G5.10, 21ur-14338, cest-5.1, dagl-2, B0464.9, ndua-8, 21ur-2239, prel-3, C51F7.3, epg-7, T07F10.3, K11H12.12, smgl-2,
hst-2, srdf-3, Y38E10A.t1, Y67A10A.14, B0432.10, clu-1, K06A4.13, rpl-3, C34C12.8, F15G9.t1, usp-39, tasp-1, F26F4.14, 21ur-6742, pinn-1, rom-4, F41D9.t3, fbxa-90, vps-4, glo-4, fbxb-85, W04D2.14, his-37, R12C12.8, cnk-1,
T23F11.10, C52E4.8, fbxl-2, F44E2.9, eef-1A.1, Y25C1A.8, acin-1, F10E9.5, 21ur-11151, F54D5.22, cwc-15, C24G6.12, F56F3.10, phm-2, Y75B8A.31, sec-61.B, cee-1, smu-2, ekl-6, C33G3.12, ttc-7, hrpu-2, eelo-2, C08F8.13, C34C12.2,
pde-12, T10B5.3, K10D2.5, ska-3, F29A7.3, mtm-3, bag-1, W04D2.4, F58G1.12, smr-1, C45G9.11, smc-3, F54E7.10, sqd-1, B0393.10, sls-2.2, 21ur-10927, C17C3.22, 21ur-13444, ZC477.3, hpo-9, 21ur-14318, 21ur-14129, pdhk-2, dnj-19,
VF15C11L.2, rps-10, F46G11.t1, sls-2.4, icd-2, M02B7.2, tmem-107, mppb-1, F32A11.1, F46G11.19, dnj-13, dnsn-1, W08E12.7, mrpl-18, W01G7.4, C36E8.11, F13A7.14, Y73B6BL.29, zwl-1, F26F4.9, F32D8.5, F02E9.5, Y38E10A.22, D1007.22, mir-354,
ntl-11, hda-6, 21ur-13616, C07H6.2, rpn-3, sco-1, nhr-47, mir-5549, cogc-4, C28G1.2, C17C3.23, C45G9.2, E02D9.1, pole-1, F36A2.9, B0464.6, snrp-3, pqbp-1.2, H41C03.3, simr-1, rpl-29, C01G10.10, Y17G9B.5, C01B10.9, rbm-25,
K11H12.13, akap-17A, LLC1.120, T23F6.3, F15G9.8, srpa-68, C08D8.3, Y49F6B.2, mrt-2, xpo-7, cyn-4, nra-2, W02H5.2, asb-2, C37A2.8, W04D2.7, supr-1, 21ur-8401, ppcd-1, sls-2.1, R166.2, sws-1, hsr-9, W06B11.9, 21ur-6245,
C54E4.10, rbg-3, dbt-1, crt-1, cdc-48.1, F42D1.7, nduc-2, dhhc-4, knl-3, ZK994.7, ZK994.t2, K08E7.t1, set-2, C01G10.9, F29A7.6, set-16, Y53G8AM.8, cdc-73, tufm-2, VF15C11L.1, enee-1, fust-1, ekl-4, rde-8, 21ur-138,
rps-15, C01G10.7, eef-1G, Y38A10A.8, 21ur-8802, sluh-7, F26G1.1, lmtr-3, F17C11.15, nrde-2, rpl-35, iff-2, frg-1, cox-5A, F25H9.7, rde-2, jmjd-4, W03F8.4, dnj-28, Y43F8C.22, pph-4.1, rps-20, sup-6, zip-4, mrck-1,
F54C9.14, Y38F2AR.14, dnj-9, dld-1, ppm-2, puf-9, F46B6.15, Y51H7C.7, nol-56, mrps-28, F10E9.4, F41H10.4, R10E11.10, timm-23, F44E5.5, R12C12.6, rpl-18A, rpl-36, C14F11.14, Y55F3AR.2, F56F3.11, cpn-3, agt-2, timm-17B.1, F59C6.19,
C51F7.4, 21ur-3995, Y38F2AR.16, F57A10.2, ddp-1, ztf-7, rpsa-1, scc-2, T27A8.8, F02C12.3, eef-1A.2, lrpr-1, nduf-11, ahsa-1, mrps-35, F59C6.18, haf-3, D1007.20, bop-1, gna-1, F54H12.9, lron-10, ctf-4, glel-1, trap-3,
ced-5, cert-1, Y22D7AL.10, F15G9.t2, C18A11.13, F10E9.7, F07H5.5, rps-23, ran-5, F42D1.5, F28D1.13, rpl-15, eif-3.C, nasp-2, lin-9, thoc-5, larp-1, mog-3, sec-61.G, F47G6.t1, F08G2.13, E02H1.1, eef-1B.1, F01G4.6, exoc-7
